Organism: Mus musculus
Source: MSigDB 2026.2.Mm, Mammalian Phenotype Ontology

Members (11):
Arhgef6, Chmp2b, Grn, Lrfn3, Lrrtm1, Nbea, Nrn1, Rock2, Slitrk3, Tmem59, Zdhhc8

Gene set: MP_ABNORMAL_SYNAPSE_DENSITY
any anomaly in the density of synapses
Exact source: MP:0015053
